Compound: CARBOPROST TROMETHAMINE
Species: Homo sapiens
Database: DSigDB
Evidence: approved drug, PubChem bioassay activity

Targets (1):
- PTGFR (prostaglandin F receptor)
